Carpenter syndrome 2
Danio rerio, Alliance of Genome Resources disease annotations

A Carpenter syndrome characterized by multisuture craniosynostosis and polysyndactyly of the hands and feet, in association with abnormal left-right patterning and other features, most commonly obesity, umbilical hernia, cryptorchidism, and congenital heart disease that has material basis in homozygous or compound heterozygous mutation in the MEGF8 gene on chromosome 19q13.

Identifier: DOID:0061099
Synonyms: CRPT2; MEGF8-RELATED CARPENTER SYNDROME
Parent terms: is a autosomal recessive disease; is a Carpenter syndrome
Evidence codes: IEA electronic annotation

Associated genes (1):
- megf8 (multiple EGF-like-domains 8): implicated via orthology, IEA based on MEGF8 (Hsa)
